Organism: Rattus norvegicus
Source: Gene Ontology annotations
Aspect: biological process
Evidence codes: IEA electronic annotation; IEP expression pattern; IMP mutant phenotype; ISO sequence orthology

Genes annotated directly (8):
- Nos2 (nitric oxide synthase 2): involved in, IEP PMID:10997722
- Zeb2 (zinc finger E-box binding homeobox 2): involved in, IMP PMID:34321385
- Parp2 (poly (ADP-ribose) polymerase 2): involved in, IMP PMID:19422384
- Bnip3 (BCL2 interacting protein 3): involved in, IEP PMID:22639046
- Nppc (natriuretic peptide C): involved in, IEA; ISO
- Bnip2 (BCL2 interacting protein 2): involved in, IEP PMID:22639046
- Sox2 (SRY-box transcription factor 2): involved in, IMP PMID:34321385
- Bnip1 (BCL2 interacting protein 1): involved in, IEP PMID:22639046

Further genes annotated to more specific terms (7):
Acvr2a, Becn1, Dram1, Inhba, Map1lc3a, Mapk8, Oaz1

GO term: response to oxygen-glucose deprivation
Any process that results in a change in state or activity of a cell or an organism (in terms of movement, secretion, enzyme production, gene expression, etc.) as a result of the deprivation of oxygen and glucose.
Identifier: GO:0090649
Synonyms: response to OGD
Parent terms: is a response to nutrient levels; is a response to decreased oxygen levels
Child terms with annotated genes: cellular response to oxygen-glucose deprivation (7)
